Organism: Homo sapiens
Source: Rat Genome Database disease ontology annotations
Evidence codes: IAGP association of genotype and phenotype

Genes annotated directly (1):
- NHLRC2 (NHL repeat containing 2): IAGP from ClinVar; IAGP from OMIM; IAGP from ClinVar PMID:25741868

Disease: FINCA Syndrome
Identifier: DOID:9008399
Synonyms: fibrosis, neurodegeneration, and cerebral angiomatosis; FINCA
Parent terms: is a neurodegenerative disease; is a Fibrosis; is a Angiomatosis
